Organism: Homo sapiens
Source: Human Phenotype Ontology gene annotations

Genes with this phenotype in their diseases (19):
- KRAS (KRas proto-oncogene, GTPase): cardiofaciocutaneous syndrome 1 (OMIM:115150, 14/17); Noonan syndrome 3 (OMIM:609942, 2/12)
- SRCAP (Snf2 related CREBBP activator protein): Floating-Harbor syndrome (ORPHA:2044, frequent)
- XYLT2 (xylosyltransferase 2): spondylo-ocular syndrome (OMIM:605822, 1/2)
- POP1 (POP1 ribonuclease P/MRP subunit): anauxetic dysplasia 2 (OMIM:617396)
- BRAF (B-Raf proto-oncogene, serine/threonine kinase): cardiofaciocutaneous syndrome 1 (OMIM:115150, 14/17); LEOPARD syndrome 3 (OMIM:613707, 1/1); Noonan syndrome 7 (OMIM:613706, 3/5); 1 more
- LZTR1 (leucine zipper like post translational regulator 1): Noonan syndrome 2 (OMIM:605275, 12/15)
- WNT4 (Wnt family member 4): Müllerian aplasia and hyperandrogenism (ORPHA:247768, occasional)
- IDH1 (isocitrate dehydrogenase (NADP(+)) 1): Metaphyseal chondromatosis with D-2-hydroxyglutaric aciduria (ORPHA:99646, occasional)
- FUCA1 (alpha-L-fucosidase 1): fucosidosis (OMIM:230000)
- TRAPPC2 (trafficking protein particle complex subunit 2): spondyloepiphyseal dysplasia tarda, X-linked (OMIM:313400)
- TRPV4 (transient receptor potential cation channel subfamily V member 4): spondyloepiphyseal dysplasia Maroteaux type (OMIM:184095, 1/7); Spondylometaphyseal dysplasia, Kozlowski type (ORPHA:93314, occasional)
- RAB5IF (RAB5 interacting factor): craniofacial dysmorphism, skeletal anomalies, and impaired intellectual development syndrome 2 (OMIM:616994, 1/1)
- AHDC1 (AT-hook DNA binding motif containing 1): AHDC1-related intellectual disability - obstructive sleep apnea - mild dysmorphism syndrome (OMIM:615829, 1/4)
- TBX5 (T-box transcription factor 5): Holt-Oram syndrome (OMIM:142900, 3/3)
- PTPN11 (protein tyrosine phosphatase non-receptor type 11): Noonan syndrome 1 (OMIM:163950)
- CHST3 (carbohydrate sulfotransferase 3): spondyloepiphyseal dysplasia with congenital joint dislocations (OMIM:143095)
- MAP2K2 (mitogen-activated protein kinase kinase 2): cardiofaciocutaneous syndrome 1 (OMIM:115150, 14/17)
- MAP2K1 (mitogen-activated protein kinase kinase 1): cardiofaciocutaneous syndrome 1 (OMIM:115150, 14/17); Noonan syndrome 1 (OMIM:163950)
- DYM (dymeclin): Dyggve-Melchior-Clausen disease (OMIM:223800, 14/15)

Phenotype: Shield chest
A broad chest.
Identifier: HP:0000914
Parent terms: is a Enlarged thorax
